positive regulation of rRNA processing
Candida albicans SC5314, Gene Ontology annotations

Any process that activates or increases the frequency, rate or extent of rRNA processing.

Identifier: GO:2000234
Parent terms: is a positive regulation of RNA metabolic process; is a regulation of rRNA processing
Regulates: positively regulates rRNA processing
Aspect: biological process
Evidence codes: IBA biological aspect of ancestor

Genes annotated directly (1):
- NAN1 (Nan1p): involved in, IBA
